Organism: Bos taurus
Source: Gene Ontology annotations
Aspect: molecular function
Evidence codes: IEA electronic annotation; ISS sequence or structural similarity

Genes annotated directly (1):
- OPRK1: enables, IEA; ISS

Genes annotated directly: enables, IEA (5):
- OPRM1
- NPBWR1 (neuropeptides B and W receptor 1)
- OPRL1
- NPBWR2 (neuropeptides B and W receptor 2)
- OPRD1

GO term: G protein-coupled opioid receptor activity
Combining with an opioid (any narcotic derived from or resembling opium), and transmitting the signal across the membrane by activating an associated G-protein.
Identifier: GO:0004985
Parent terms: is a G protein-coupled receptor activity
Child terms with annotated genes: nociceptin receptor activity (1); beta-endorphin receptor activity (1); G protein-coupled enkephalin receptor activity (1); morphine receptor activity (1); dynorphin receptor activity (1)
